# Unclassified nucleotidyltransferases (NUTF-U)

Organism: Drosophila melanogaster
Source: FlyBase gene groups

Members (3):
- PNPase (Polynucleotide phosphorylase)
- Rev1 (DNA polymerase Rev1)
- Tcs1 (Threonyl-carbamoyl synthesis 1)

Identifier: FBgg0001257
Parent terms: subgroup of Nucleotidyltransferases (NUTF)
